catalytic activity, acting on a nucleic acid
Sus scrofa, Gene Ontology annotations

Catalytic activity that acts to modify a nucleic acid.

Identifier: GO:0140640
Parent terms: is a catalytic activity
Child terms with annotated genes: helicase activity (119); nuclease activity (208); mRNA cytidine N-acetyltransferase activity (1); catalytic activity, acting on DNA (395); catalytic activity, acting on RNA (380); annealing activity (10); G-quadruplex unwinding activity (5)
Aspect: molecular function
Further genes annotated only to more specific terms: 759
Evidence codes: IEA electronic annotation

Genes annotated directly: enables, IEA (4):
METTL14, METTL4, NAT10, POLG
